# Lateral reticular nucleus, magnocellular part

Organism: Mus musculus (genes given as human orthologs)
Source: Harmonizome dataset Allen Brain Atlas Adult Mouse Brain Tissue Gene Expression Profiles
Set type: tissue
Association: gene-tissue associations by differential expression of gene across tissues
Measurement: gene expression by in situ hybridization

High expression (1265):
HERC6, AR, GAS1, AGAP1, KLRG2, XIAP, GPR108, LRRIQ3, SAR1B, PDRG1, DNAI7, SNAP91, SETBP1, TMPRSS5, OSTF1, HAPLN1, METTL14, KHK, AGPS, ACRBP, PKD1L3, DNMT3A, PSMD11, PIGX, MOAP1,
HSD17B7, TDP2, ZP2, MRPS18B, ZIK1, DOK4, PRKAB1, MIA2, GPR157, NIT1, MRPS18A, SLC6A14, EIF4ENIF1, SOCS5, APBB1, AKAP10, RIC8A, AANAT, STMN3, PFDN2, GPR18, FGFR4, ABCA7, SCN9A, FEZ2,
REEP6, TAS2R1, KIF26B, ZNF2, SMIM20, SEMA4A, REN, ZNF511, USP15, PFKM, IL21R, ITGAX, NFE2L2, TVP23A, ECSCR, ARF4, BBS7, CPLANE2, PAQR4, TRIM35, MYH13, MS4A6A, NFX1, MAP7D1, SEPTIN14,
SCFD1, DOCK8, SIT1, CXCL16, SLC38A12, GFI1B, TNFRSF21, TRMT10A, KCNA1, RAB32, RGS19, HECTD1, MFSD6, PPIA, PAK2, EIF4B, UTF1, OAZ1, TMEM140, MAP1A, SLC16A6, GLYR1, TSC22D1, PRSS41, GDI2,
COPS9, CFAP298, THOP1, DHRS7, WDR31, WNT10B, CDC50A, HARS1, KRT4, SCAND1, P2RY14, CSPG4, CNTNAP4, SLC22A15, QRICH2, DNAAF5, SI, CCNA1, C3, DPYSL2, AEN, NYAP1, ERBB2, EHMT2, LARP6,
TXLNG, CDYL2, SLC25A12, ZNF559-ZNF177, RNF34, ANO9, PRKAR1A, MEN1, AGFG2, ACR, KLC1, SIAH3, STPG3, VTA1, AMFR, MARF1, CDCP2, ZNF446, SURF1, S100A5, BCL2L12, SCOC, CADPS, DPT, GFAP,
ABCF2, ANKRD33, TAS2R16, GPHA2, ZNF24, GP9, GPAT4, HECTD2, ARL5B, MTIF3, USP14, OOSP2, KCNA7, SGF29, GPN3, CYP2R1, GMFB, SLC2A6, PGAP4, TMED5, VEPH1, GDAP2, COXFA4, CMAS, TOP2A,
DHDDS, DKK4, C2CD4A, STAMBPL1, CHRNA10, PSMB9, E4F1, THADA, ARL6IP6, MRAP2, CPNE1, EVA1A, YWHAH, SLC11A2, SCG3, SCNM1, TTC1, GABARAP, C21orf91, HDLBP, DEPTOR, AXIN1, TMEM231, PAQR7, MYBL2,
SRMS, THEM5, RBKS, ASPG, MMP19, MPND, MGAT5, SLC35F6, FES, POC1B, FOXL1, SPRYD3, ZSWIM9, TCIM, MOB3C, PPP2CB, LAMP1, TTC9, SART3, FBRS, CENPF, TMCO5A, DDIT4, SNRPB2, SECISBP2,
FAM163A, ERBIN, PELO, SLC9A8, MPDU1, C16orf54, RNF168, TBC1D23, SLC25A22, LYNX1, IRF9, BCL7B, C5orf47, NRCAM, CCNE2, KRT28, TMC3, VCP, NDUFB10, METTL24, AIRE, IDNK, TBC1D2, FASN, DTX3L,
OPA1, ADAMTS3, RIN2, HOXC4, ENOX2, SPACA4, RP1, GBA1, KRT73, RAB6B, CENPK, MYLK4, CDC42BPB, RGSL1, UBE2Q2, TAS1R3, DUS1L, FAM169A, IQSEC1, CCDC22, DDX10, TIGD4, NRF1, CHP1, COX10,
SLC15A5, ISG15, STXBP1, GSC, SHH, TMCC2, ITGB1BP2, SGCG, TMEM267, ODF2L, PGP, LY75, ZMPSTE24, FANCE, RAD54B, STK35, ATP6V0B, MFSD8, TBC1D9B, DNAJB4, LETM1, MLXIPL, TARS1, UGP2, HAND1,
BCL9L, CPTP, VWF, MCM5, FAM120B, UBXN11, ZZZ3, SMYD4, ELOF1, MAPRE3, SH3BP5L, URB2, RPL13A, MYC, UNC5B, LIPE, UTP6, HS6ST1, TAP1, SLC10A5, UFSP2, KLC2, DRC3, SNAPIN, TIMM13,
KLHL24, AASS, SLC6A15, CCDC68, TERF2IP, LAMA1, E2F6, SHQ1, RWDD4, TIPRL, TMEM117, DYNLT2B, RAB11FIP5, TNNI3, DNAJC6, ETNK1, JUND, LMO2, CCT8L2, NAIF1, OR13G1, CLTB, ZNF707, CLN8, NDUFV1,
MORF4L1, TRAP1, EPGN, LRRN4, TMEM273, SNF8, MOS, SEZ6L2, G0S2, SLC9A6, NOL7, REEP1, CPNE8, TMEM230, SNURF, FZD1, DBP, ETHE1, CYP1B1, TPGS1, MRPS2, PI4KA, CDC20, STN1, KCNA10,
IKBKB, ALMS1, UAP1, FCAMR, SCN4A, TIGAR, NOD2, IL31RA, HADHA, PAQR3, SNX17, ARHGAP22, ASB6, NEU2, LSP1, PRAF2, APOA4, FAM171A2, MAT1A, NR1D1, COQ5, AHNAK2, SLC35B4, TMEM258, ALS2CL,
HOXC10, PTGER4, OCIAD1, GBE1, ZBTB21, PDZK1IP1, SEMA5B, TLK2, ZYX, ZNF519, RND2, EPS8L3, CALML5, CDS2, TLR5, GBF1, IMMP2L, MRPL33, ANXA4, KREMEN2, UTRN, ABTB2, PAPLN, DTX3, CREB3L3,
HEMK2, PIGA, MMP15, SNX8, NOP9, RRP12, PRRG2, GSDMD, NPLOC4, GJD2, FARS2, ABCC6, SLC44A3, ASAP2, HNF4A, MYO18A, SLC7A6, CYP2U1, CFAP221, CLEC11A, KLHDC2, CMTM3, PPARG, KCNA3, CAPN1,
PARP16, GRIPAP1, DAP3, STK11, KLHL27, ASPDH, CAMKMT, TLR8, TUBB4A, AARS1, RARRES1, GFI1, CCDC32, MCC, GPX7, PPP2R5B, TEK, CDC34, SNORC, APLNR, AMN, PHKG1, TRIM2, AMPH, STAP1,
TSC22D4, RDH16, FAM168B, SMCR8, TXNRD3, NFXL1, CANT1, SGCA, MVB12A, FNDC11, PLAAT3, RGL2, MTMR3, HPS3, CHST4, TLR2, HOXD13, PINX1, NR1H3, PEX6, NUDT21, SHOC1, CCDC83, TEX46, MTF1,
CBX8, KDM5D, GLT1D1, EPS8L1, TTLL12, ACAD9, PCDHA12, TRAPPC2L, MMEL1, SLC38A1, KNOP1, ANGPTL6, PIK3CG, RPAP1, HSPA14, TMUB2, NDUFV3, COPG2, RNF213, APOBEC4, MRPL10, PIK3R3, ENO1, CER1, RCC1L,
CAVIN2, NUAK1, IDH3G, NSG1, SELENOO, GRIN3B, KIFC1, HAL, ODAD3, OAS1, OAS3, BOLA3, NCAPD2, C5orf63, SLC2A3, THAP1, SH3BGRL, ATP5PF, CCR6, VARS1, MYO1G, FAM90A1, NDST4, ADAMTS17, MGST3,
TNFRSF11B, CHRM2, CARHSP1, SLC24A1, BSCL2, VNN1, NBEAL2, SMURF1, ULK1, PPP1CB, WNT2B, KPNA7, MRE11, APP, CBX2, CD302, ATG14, CCDC34, SYT4, MAP6, TNFRSF1A, APAF1, NTF4, TWNK, GRM8,
C8orf33, C16orf86, SIPA1L2, IL17F, MYO1A, ZC3HAV1L, EFHD2, GRB7, PRLHR, FARSA, ATP6AP2, ATP9A, CD22, TRAPPC4, EHMT1, COMMD9, NOL3, PPP2R1A, SLC4A9, ARHGDIG, AGTR1, TFE3, ANXA5, STAB2, LRG1,
DPYSL4, SAMD3, IL7, POLM, ATP23, NACA, RHOJ, ZCCHC2, ZFP69, MANBAL, MYB, ATXN7L3, C4orf51, RGS6, ASB11, ZNF598, CARMIL2, ACTRT3, SIAH2, PDZD7, RTKN2, PLG, ACSL6, PCYOX1, OAZ2,
SMIM12, MEFV, ZDHHC6, COL14A1, FASTK, IL12RB1, PPP2R3C, TRIM16, PTK7, HGS, PNKD, CTDNEP1, FKBP3, TSEN54, FBXO46, CTR9, PRSS42P, CEP170B, LRRC72, ZW10, PNPO, RBM38, ZBTB6, MYORG, PRKCZ,
CCDC185, SF3B4, NAA15, PIP4P1, AFP, TMEM43, WNT8B, DDI2, ADGRG3, MIEN1, GRAMD2A, PNCK, RAB7B, KCNG1, TIRAP, TPP1, S100A8, PSPN, PTBP3, ZBP1, KLK8, SOX6, CRYGB, CDKN2D, RPS18,
RNF208, DHX37, ELAC2, FBXW2, DDIT4L, STK31, UFC1, LRRC71, EEA1, RADX, ZNF260, TEX264, HMGA1, CSK, UBTD1, SNX20, TRIM37, ZMAT1, HOXC6, XXYLT1, IL17RB, BFSP1, AFF3, KDM2B, OR52J3,
MRPL45, MED18, PHOSPHO1, MAP4K4, RPF1, C12orf43, BICDL1, PDE6C, ACTG2, RNF181, ATP4B, PNRC1, SLC12A8, ITPR2, ADRM1, CIDEB, GLS, GGT1, TMEM80, GPR183, PURG, NCOA2, DET1, LDLRAP1, PYGO2,
MIDEAS, PTPN22, MYBBP1A, SDR16C5, ST3GAL3, VSNL1, TMED6, PGAP3, SEC31A, ESPL1, SLC22A8, RUBCNL, ARL14, PSMC1, RASGEF1B, B4GALT6, DTNBP1, TPI1, MBP, SARS1, B4GALNT2, SYT15, SASS6, JAM2, TERB2,
HOXA9, EXOSC1, OR4M1, PLEKHA1, BECN1, NUFIP1, MRPL47, CEACAM20, CDYL, CBY2, ZFAND2B, SLC39A6, CRYGS, SUCLA2, FRMD5, SULT4A1, RPP14, EVPL, TAF1D, SLC2A8, WDR5B, WDFY4, SBNO1, NR4A2, NRG4,
VPS35L, TEX26, HDAC3, DLX2, OR52L1, SRM, RAB2B, SYNRG, PHLDA1, MYBPC2, ADGRE1, PPP1R14D, NFKBIE, SPNS3, ANKRD13D, PPM1G, KCNK18, MAGEA11, PFN3, KCTD19, ZNF275, HLCS, H3C8, SYK, TAF1B,
LMNB1, CPN1, DFFA, PI15, PTS, SLC16A14, ALG9, ZBTB18, RPL6, ZNF48, KGD4, CYB5R1, PIGK, CIAPIN1, MTPAP, ABCD4, PTPN18, WDR70, APLF, ADRA2C, MPHOSPH8, COMMD8, FLYWCH2, WNT1, BDKRB2,
OMG, RIOK3, SZT2, ATG7, S100A4, BCL2L11, YTHDF1, PTRH1, RERE, RASSF5, SLC4A2, ATP6V1E1, SEC16B, SIN3A, ADD2, BRD8, CPLX1, ABHD11, NLRC3, PNPT1, COL12A1, FSTL1, CYTH1, DCAF8, UPF3A,
E2F1, LHX4, TAS1R1, PRSS56, TANGO6, PSMD13, NUP98, GINS4, TMCC3, SSTR5, LUM, HAX1, EME1, TRIM28, TMEM252, CRH, FKTN, ZC3H11D, PFN2, TACR2, CLTA, KANSL2, ARL14EPL, CAPN3, CREB3L1,
ALG5, DDX28, P2RX3, PLET1, MRPS12, ANKRD49, CLCN3, CAPRIN1, MRPL39, VANGL2, EFCAB7, GALNT4, STRC, LOC100505478, GGT6, CBX3, RBBP8, SLC25A3, KEL, CDK12, RUNDC1, SPIN4, PDILT, BCL6B, OSBPL5,
CRLF2, SPATA9, KCTD9, ARF5, PPARGC1B, MAPK3, POLE3, ST6GALNAC4, MARCHF1, GNG7, TFDP2, ELOVL2, NAALADL1, OR4C3, COX16, ATP4A, ZNF839, HIKESHI, COIL, SYCP3, ARHGEF1, FREM2, ZDHHC4, ZFAND2A, CFAP299,
ARHGAP35, DUSP28, HMX1, CISD1, CAVIN1, INSRR, ETV6, KLF1, GREB1, ZMYM2, GPR22, BMP6, LRP3, TBX15, SCYL3, PEX14, RPS6KL1, TMUB1, ITGAE, SBNO2, LCOR, OR11A1, NME2, TSFM, VAMP5,
TESK1, LOC101928220, HSPB2, C8orf74, DDX60, MYO1F, CPE, AIG1, PKIG, FOXD2, DLX3, CCS, IL4R, FXYD3, DNAJB12, ACCS, PAPOLA, EXO5, PLEKHS1, ZNF208, PRRX2, PSMC6, GIT1, RPL35A, SRGAP2,
FOXR1, SLC38A7, RPS6KA6, MRPS11, ERAS, SLC5A1, CYP2E1, MSANTD3, ST3GAL6, DLX5, LATS1, TIMM21, DYNLT1, MBOAT1, TMEM9B, MMP23B, SLC25A11, F11, GIP, WDR89, HAO1, SIGMAR1, ATOSB, ASIC5, NDUFV2,
FFAR4, AKAP11, PCBP3, PPP1R14B, PMS1, ETV3, ENGASE, RHOA, ETAA1, PCDHB2, TAT, TRIM68, SLAMF7, TCF20, CHGA, TMEM171, HORMAD1, ADAMTS2, SUN2, GPR84, GLRX3, UROS, SPDYA, BRICD5, TASP1,
SCRG1, VPS4A, ZNF8, RPL27A, TRAF7, CCT3, COX5A, MS4A1, COX11, IWS1, SENP1, NXNL2, CBLIF, CCDC81, NFIL3, TLR7, SOX9, LOC728763, MDK, WDR7, HLA-A, GLUD1, BRAT1, CRP, TNNT3,
JAML, KLF7, SIGLEC9, DIPK1B, IL18BP, ZNF408, FBXO5, SRP14, MRPS35, LILRB4, OR2C1, REC8, CTSW, ENSA, POLR1B, PTTG1, CFAP52, SEC14L4, LEFTY1, DCST1, SLU7, JUN, FDXACB1, HAPSTR1, IL15RA,
PCSK4, SLC20A1, MIMS1, ACTR2, E2F4, ZNG1A, SUDS3, FANCA, IRF6, TGFB3, ILRUN, WDTC1, SGO1, MPP1, ABCB4, SDR39U1, SPDL1, OR10V1, SFN, RELB, MS4A13, AURKAIP1, GRAP2, ABT1, COL27A1,
LILRB3, TRIM25, CNTN2, PIP4P2, CASKIN2, DCP2, PLBD1, SYT13, TGM4, UBE2C, CYBC1, CADM3, KIAA1614, ZNF771, DNAJC21, SSTR3, HTR7, HSD3B2, DEGS2, CNIH1, PUM3, RHOF, MT-ND3, NUDCD2, HES7,
ATXN10, DNLZ, REEP4, KATNIP, PEX11B, DDT, INIP, JAKMIP2, RASA1, TBC1D21, MRPS22, WDR81, NDUFA12, RBCK1, DBT, NR2E3, FSD1, BBS2, NOD1, CD5, NUTF2, LRRC30, PARP3, SLC18A1, BRMS1L,
CDCA4, DIPK1A, ZNF358, FGF21, SPMIP9, SCRN3, DNAAF9, MYO1C, AKR1D1, PSKH1, IDS, USP5, MROH6, RPS19BP1, MPZ, STBD1, NUB1, LRRC75B, SLC27A4, MTHFD2, TM9SF2, TRIM72, JUNB, UPK3BL1, DCN,
ZNF420, CABP7, HTRA3, PILRB, PDE4B, RNF146, PDK3, COMMD1, C1QTNF5, VAC14, ST8SIA4, UBASH3B, NEFH, MFAP5, NMB, CTNNAL1, MRPL30, LYSMD1, EPHX3, WFDC2, CNTNAP2, CHPT1, HOXC11, GOLGA7B, UBD,
DCK, PSMA5, LSM6, PARP10, E2F7, PANX3, FCHO2, MAP3K20, SERPINA3, ZNF362, KLHL40, THRSP, CXCL3, PPIH, GHITM, JUP, RFTN1, FOXS1, PADI2, EIF3B, C1QTNF12, SLC12A3, FOXI1, KCNC3, IRAK1,
PICALM, CDH23, MSGN1, OLA1, PSMC2, CCM2, SVIP, RPP30, APLP1, NIPSNAP2, BCAS2, POU4F3, DBH, SCN11A, IRX2, GNAT3, MAEA, PFKFB1, STAC2, TYW2, A4GNT, RYK, NDUFA2, GADD45B, HYCC2,
HCRTR1, CREG2, TREX2, C3orf62, TRMT6, SLC7A6OS, PTER, STOX1, ZBTB40, CFTR, SLC43A3, PRKCB, GARIN5B, KRT222, AIF1L

Low expression (346):
FBXL7, GPX8, POLR2K, IFITM3, NEDD1, LACC1, ARHGAP28, TBC1D20, SLC6A1, SLC25A18, RELL1, DRD1, SIX5, ZKSCAN2, CCN5, CXCL14, SLC6A20, ZPLD1, MMP14, API5, ALDH6A1, IER3IP1, AHCTF1, CNTROB, GHRHR,
CHD3, PALLD, KLF5, ADNP2, RSBN1, KCTD11, GNB4, SETDB1, PRSS57, TJP2, SLC1A3, FYN, RNF135, RUFY4, SLMAP, TEX44, ANO1, MAST3, RPGR, FCSK, RIC1, SHC2, C9orf152, ITGAD, COMMD7,
UGT2A1, GPRC5C, SCIN, PIM1, DCAF4, PPFIBP1, TMEM108, KCNJ9, SUMO3, ZNF189, ZDHHC7, SPMAP1, WNT2, RDH10, ITGB8, TMEM63C, FAM110C, TBC1D13, PSD2, VTN, FXR2, GABRA1, PCDHGA8, SPG21, PTHLH,
WNT3A, ARIH2, FGFR3, FOXJ2, EIF3C, CLNK, CST11, KAT14, SLC25A23, TUBGCP5, ARID4A, GJA5, CTC1, DCBLD2, SYBU, CHRAC1, EFS, TRIM45, VPS26B, NOTCH4, PALMD, NUDT11, CTNNA1, PYGM, CRYZL1,
MFSD2A, CECR2, LOXL3, TAFA3, ARHGEF6, VCAM1, FUCA1, LSR, TRMT2A, YTHDF3, RPL31, KAT2A, DDX3X, GJC1, RAC2, NCOA1, DNTT, CILK1, ARK2N, EPS8L2, PCDHGA1, LAMB1, SERPINB4, CLP1, BANF2,
RARS2, POMGNT1, SORBS2, NDEL1, MPV17L2, ZNF280B, MND1, CYP11A1, SLC15A1, RHPN1, TREM2, KCTD16, BMP2, TSKU, PPARA, EBF2, UBL4B, ZNF12, DNAJC4, BLNK, SACK1C, KREMEN1, OTUD4, DOP1A, ELMO2,
TEX9, LANCL3, ITPRIPL2, CD9, PIGL, AMN1, CHERP, TLX1, SAP130, QRFPR, NOS2, TLL1, H2BC17, BGN, CABIN1, C7orf25, CTSF, CLPS, TOP2B, ANGPTL7, IFT38, VPS52, ACSBG1, EFCAB5, AK1,
GRTP1, ALDH4A1, LAMP3, DPY19L3, ZNF664, RARG, RBM17, NPHS2, MRPL27, SMOX, TMEM82, CTDSP2, KPTN, KDM5B, SLC16A13, SOX18, OAF, MMP28, CAPN6, HIF3A, MMP17, CPSF7, EPHA6, GJB2, UBAP2,
ZFP57, CDK17, OR2T1, NUDT16L1, CLIC1, NAA35, LRP1, SORCS3, MAT2B, TDP1, ITPA, FAM220A, NUP210, IL38, SKAP2, NTF3, PPARGC1A, MICAL1, SH2B1, APPL2, TDRD5, ADARB2, CYP21A2, LHFPL2, TFCP2L1,
LRPAP1, NELL2, PTBP1, TMEM212, POMK, KDM3A, GRID2, TMEM176B, PCDHA6, KLF4, RBM10, PLD4, IAH1, FLRT3, RAB8B, KIRREL3, MEIS3, NKAIN4, RBM18, SPINK1, SZRD1, FBXL19, SULF1, ADGRL3, C1orf174,
AKR1C4, AZI2, ANTXR2, HNRNPK, ADORA2B, CBX7, PRDX6, PCNX1, FZD4, KIF22, DCAF13, MLLT1, NTSR2, RLN1, LZTFL1, DYNLT3, SLC71A2, TMEM229A, SLC27A1, DDX31, RNASEL, SP3, SDC2, NUCKS1, EIF2B1,
AKAP8L, KL, APLP2, SOX8, RGL1, CEBPD, SASH3, TNFSF13, CASP7, FOXO3, ARHGEF5, PDGFC, TOLLIP, MEGF10, VPS9D1, NEMP2, SLC1A5, PHACTR2, ARL13A, ALCAM, CDC23, DHX16, DIO2, IGSF5, TCHHL1,
PUS7, ASPSCR1, ASTL, ERO1A, PDSS1, PABPN1L, SMAP2, CHRNA9, LCN2, SRSF6, DNMT1, SMARCD1, DHX40, MAPK8IP1, ACOX1, WTIP, ELF1, C1QTNF4, MESP1, PIGS, CUL1, CNOT9, EGFL8, NR2F1, AATF,
MACROH2A1, WHR1, LARS1, LRATD2, QSOX2, CCL24, NEURL3, CCDC28A, VGLL2, OSBPL2, CYP17A1, P2RX1, REC114, MMP10, ABCC9, THRAP3, ATP13A1, CCDC177, KIF27, SPEF1, USF2
